# low mean erythrocyte cell number

Organism: Mus musculus (genes given as human orthologs)
Source: Harmonizome dataset MPO Gene-Phenotype Associations
Set type: phenotype
Association: gene-phenotype associations from phenotyping studies of knockout mice
Measurement: association by various assays depending on phenotype

less than average numbers of red blood cells (Mammalian Phenotype Ontology, MP_0002594)

Genes (12):
- ANK1 (ankyrin 1)
- IL2 (interleukin 2)
- KIT (KIT proto-oncogene, receptor tyrosine kinase)
- KITLG (KIT ligand)
- KMT2E (lysine methyltransferase 2E (inactive))
- PBX1 (PBX homeobox 1)
- PRKAA1 (protein kinase AMP-activated catalytic subunit alpha 1)
- RB1 (RB transcriptional corepressor 1)
- SLC4A1 (solute carrier family 4 member 1 (Diego blood group))
- SPTA1 (spectrin alpha, erythrocytic 1)
- SPTB (spectrin beta, erythrocytic)
- TTC7A (tetratricopeptide repeat domain 7A)

Link: http://www.informatics.jax.org/searches/Phat.cgi?id=MP:0002594
